Organism: Mus musculus
Source: MSigDB 2026.2.Mm, GO biological process

Members (533):
Abcb1a, Abcb1b, Abcc8, Abcc9, Abl1, Ace, Actn2, Adcyap1, Adcyap1r1, Adora1, Adora2a, Adrb1, Adrb2, Afg3l2, Ager, Agrn, Agt, Agtr1a, Ahcyl1, Ahr, Akap5, Akap6, Akap7, Akt1, Akt2,
Akt3, Alox5, Amigo1, Ank2, Ank3, Ano6, Aplnr, Aqp2, Arc, Arf1, Arln, Arrb2, Asic2, Asph, Atf4, Atg5, Atp1a1, Atp1a2, Atp1b1, Atp1b2, Atp1b3, Atp2a1, Atp2b1, Atp2b2, Atp2b4,
Atp2c2, Atp4a, Atp4b, Atp7a, Atp8b1, Atpsckmt, B2m, Bak1, Bax, Bcl2, Bdkrb1, Best1, Best3, Bin1, Bmp4, Bpifa1, Bpifa5, Cab39, Cabp1, Cacna1b, Cacna1c, Cacna1d, Cacna1f, Cacna1g, Cacna2d1,
Cacnb1, Cacnb2, Cacnb3, Cacnb4, Cacng1, Cacng2, Cacng3, Cacng4, Cacng6, Cacng8, Calca, Calhm1, Calm1, Calm2, Calm3, Calml3, Camk2a, Camk2d, Capn3, Car2, Car7, Cask, Casq1, Casq2, Casr,
Catsper1, Cav1, Cav3, Cbarp, Cckar, Ccl2, Ccl3, Ccl5, Ccr1, Ccr1l1, Cd19, Cd300a, Cd4, Cd63, Cd84, Cemip, Chd7, Chp1, Chrm1, Chrna4, Clcn2, Cldn10, Cldn16, Clec4b1, Cnksr3,
Cnr1, Cntn1, Coa8, Commd1, Coro1a, Cracr2a, Crbn, Creb3, Crh, Crhr2, Ctnnb1, Ctss, Cx3cl1, Cxcl1, Cxcl10, Cxcl12, Cxcl9, Cxcr3, Cxcr4, Cyba, Dhrs7c, Diaph1, Dlg1, Dmd, Dmpk,
Dmxl2, Dnm2, Dpp10, Dpp6, Drd1, Drd2, Drd3, Dspp, Dysf, Edn1, Edn3, Ednra, Efhb, Egf, Ehd3, Epb41, Epo, Eppin, Erln, F2, F2r, F2rl3, Fbxo11, Fcrl5, Ffar1,
Fgf12, Fgf13, Fgf14, Fhl1, Fkbp1a, Fkbp1b, Flna, Fmr1, Fxyd1, Fxyd2, Fxyd3, Fxyd4, Fxyd5, Fxyd6, Fxyd7, Fyn, G6pd2, G6pdx, Gcg, Gck, Gimap3, Gimap5, Gja1, Gjc2, Glp1r,
Gm28040, Gnai2, Gnao1, Gnaq, Gnas, Gnb2, Gopc, Gpd1l, Gper1, Gpr35, Gpr39, Gramd2a, Gria1, Grin1, Grin2a, Grin2b, Grin2c, Grin2d, Grin3b, Grk6, Grm6, Gstm7, Gsto1, Hamp, Hamp2,
Hbp1, Hcn1, Hcrt, Heph, Hes1, Hfe, Hk1, Homer1, Homer2, Homer3, Hrc, Hrh3, Hsd3b2, Hsd3b3, Hsd3b6, Htr1a, Htr1b, Htr2a, Htr3a, Htr3b, Htr7, Icam1, Ifng, Igf1, Ikbkb,
Il13, Il16, Il4, Inpp5k, Iscu, Isl1, Itgb3, Itpr1, Jak3, Jph3, Jph4, Jsrp1, Kcna1, Kcna5, Kcnab1, Kcnab2, Kcnab3, Kcnc1, Kcnc2, Kcne1, Kcne2, Kcne3, Kcne5, Kcnf1, Kcng1,
Kcng2, Kcng3, Kcng4, Kcnh2, Kcnip1, Kcnip2, Kcnip3, Kcnip4, Kcnj1, Kcnj11, Kcnj2, Kcnk16, Kcnk3, Kcnmb1, Kcnn2, Kcnn4, Kcnq1, Kcnrg, Kcns1, Kcns2, Kel, Kif5b, Kiss1r, Lcn2, Lep,
Lgals3, Lhcgr, Lilra5, Lime1, Lpar3, Lrrc26, Lrrc38, Lrrc52, Lrrc55, Lyn, Maob, Map3k7, Mchr1, Mcub, Mettl21c, Mllt6, Mmp9, Mrln, Ms4a1, Ms4a2, Mtnr1b, Mtor, Mylk, Myo5a, Nedd4,
Nedd4l, Nek4, Nfatc3, Ngf, Nherf1, Nherf2, Nipsnap2, Nkain1, Nkain2, Nkain3, Nkain4, Nkx2-5, Nlgn3, Nol3, Nos1, Nos3, Nppa, Npsr1, Nr3c2, Ntsr1, Oga, Oprd1, Oprk1, Oprl1, Orai1,
Osr1, P2rx1, P2rx4, P2rx5, P2rx7, P2ry1, P2ry12, P2ry6, Pacsin3, Park7, Pawr, Pcsk9, Pde4b, Pde4d, Pdgfb, Pdgfrb, Pdpk1, Pdzk1, Per1, Phb2, Pik3c2a, Pik3cg, Pirt, Pkd2, Plcb4,
Plcg1, Plcg2, Pln, Plp1, Plpp4, Pml, Ppp3ca, Ppp3cb, Ppp3cc, Ppp3r1, Ppp3r2, Prkce, Prkd1, Prkg1, Prkg2, Prnp, Prss8, Psen2, Ptafr, Pten, Ptgdr2, Ptger2, Ptger3, Ptger4, Ptgs2,
Ptk2b, Ptpn22, Ptpn3, Ptpn6, Pxk, Rab11b, Rangrf, Rapgef3, Rcvrn, Reln, Rem1, Rgn, Rgs4, Rgs7, Rgs9, Rhoa, Ryr2, S100a1, Saraf, Scn10a, Scn1b, Scn2b, Scn3b, Scn4b, Scn5a,
Scnn1b, Sco1, Selenon, Serpine1, Serpine2, Sestd1, Sgk1, Sik1, Slc25a23, Slc26a4, Slc26a5, Slc26a6, Slc26a9, Slc30a1, Slc30a6, Slc31a2, Slc36a2, Slc6a4, Slc8a1, Slc8b1, Slc9a3, Slc9a6, Slmap, Sln, Snap25,
Snca, Snta1, Snx27, Spg11, Spg7, Sphk2, Spink1, Sptbn4, Sri, Stac, Stac2, Stac3, Stc1, Stc2, Stim1, Stim2, Stimate, Stk39, Stom, Strit1, Sumo1, Taco1, Tacr2, Tcaf1, Tcirg1,
Tesc, Tgfb1, Tgfb2, Thy1, Tlr9, Tmbim6, Tmc1, Tmc2, Tmem168, Tmem38a, Tmem38b, Tmx1, Trdn, Trem2, Trpa1, Trpc1, Trpc3, Trpc4, Trpc6, Trpv1, Trpv2, Trpv3, Tspan13, Tspan18, Tspo,
Ubash3b, Ubqln1, Ubr3, Ucn, Ucp2, Usp2, Vdac1, Vdr, Vip, Vmn2r19, Vmn2r20, Vmn2r21, Vmn2r22, Vmn2r23, Vmn2r24, Vmn2r53, Vmn2r54, Vmn2r55, Vmn2r56, Vmn2r80, Vmn2r81, Vmp1, Wfs1, Wnk1, Wnk2,
Wnk3, Wnk4, Wwp2, Xcl1, Ywhae, Ywhah, Ywhaq, Zfas1

Gene set: GOBP_REGULATION_OF_MONOATOMIC_ION_TRANSPORT
regulation of monoatomic ion transport
Exact source: GO:0043269
